Organism: Mus musculus
Source: Alliance of Genome Resources disease annotations
Evidence codes: IEA electronic annotation

Associated genes (1):
- Sigmar1 (sigma non-opioid intracellular receptor 1): implicated via orthology, IEA based on SIGMAR1 (Hsa)

Disease: autosomal recessive distal hereditary motor neuronopathy 2
A spinal muscular atrophy characterized by autosomal recessive inheritance of distal muscle weakness and muscle wasting primarily affecting the upper and lower limbswith onset typically in the first decade of life that has material basis in homozygous mutation in the SIGMAR1 gene on chromosome 9p13.
Identifier: DOID:0111065
Synonyms: autosomal recessive distal spinal muscular atrophy 2; dHMNJ; distal hereditary motor neuronopathy, Jerash type; distal hereditary motor neuropathy, autosomal recessive 2; distal hereditary motor neuropathy, Jerash type; distal motor neuropathy, Jerash type
Parent terms: is a autosomal recessive distal hereditary motor neuronopathy
